Organism: Homo sapiens
Source: Harmonizome dataset GO Molecular Function Annotations 2025
Set type: molecular function
Association: gene-molecular function associations from curated gene annotations
Measurement: association by literature curation

Genes (10):
ADSS1, ADSS2, CHST14, G6PC1, MTHFD2, PDE2A, PPY, RELA, RPH3A, SLC34A2

Gene set: phosphate ion binding
Interacting selectively and non-covalently with phosphate. (Gene Ontology, GO_0042301)
Link: http://amigo.geneontology.org/amigo/term/GO:0042301
